Organism: Danio rerio
Source: Alliance of Genome Resources disease annotations
Evidence codes: IEA electronic annotation

Associated genes (1):
- tspan12 (tetraspanin 12): implicated via orthology, IEA based on TSPAN12 (Hsa)

Disease: exudative vitreoretinopathy 5
An exudative vitreoretinopathy that has material basis in heterozygous mutation in the TSPAN12 gene on chromosome 7q31.31.
Identifier: DOID:0111408
Synonyms: EVR5
Parent terms: is a exudative vitreoretinopathy; is a autosomal dominant disease
